GO term: type 5 melanocortin receptor binding
Species: Mus musculus
Database: Gene Ontology annotations
Description: Binding to a type 5 melanocortin receptor.
Identifier: GO:0031783
Parent terms: is a melanocortin receptor binding
Aspect: molecular function
Evidence codes: IBA biological aspect of ancestor; IEA electronic annotation; ISO sequence orthology

Genes annotated directly (3):
- Mrap (melanocortin 2 receptor accessory protein): enables, IBA; ISO
- Mrap2 (melanocortin 2 receptor accessory protein 2): enables, IBA; IEA; ISO
- Pomc (pro-opiomelanocortin-alpha): enables, ISO
